Organism: Homo sapiens
Source: Rat Genome Database Pathway Ontology annotations
Evidence codes: ISO sequence orthology

Genes annotated directly (1):
- IFNAR1 (interferon alpha and beta receptor subunit 1): ISO PMID:27999109

Pathway: type I interferon signaling pathway
Type I interferon, which includes all but one of the seven known human genes, binds to distinct receptors that activate the Jak-Stat signaling pathway.
Identifier: PW:0000895
Parent terms: is a interferon mediated signaling pathway
